regulation of long-day photoperiodism, flowering
Arabidopsis thaliana, Gene Ontology annotations

Any process that modulates the frequency, rate or extent of long-day photoperiodism, where the response associated with the photoperiodism is flowering. Flowering is defined by the switch from the vegetative to the reproductive phase.

Identifier: GO:0048586
Parent terms: is a regulation of photoperiodism, flowering
Regulates: regulates long-day photoperiodism, flowering
Child terms with annotated genes: positive regulation of long-day photoperiodism, flowering (10); negative regulation of long-day photoperiodism, flowering (15)
Aspect: biological process
Evidence codes: IBA biological aspect of ancestor; IDA direct assay; IEA electronic annotation; IGI genetic interaction; IMP mutant phenotype

Genes annotated directly (10):
- AGL16 (AGAMOUS-like 16): involved in, IMP PMID:36721922
- AT1G02740 (MRG family protein): acts upstream of or within, IGI with AT4G37280 PMID:25211338 | involved in, IEA
- AT1G67580 (Protein kinase superfamily protein): acts upstream of or within, IMP PMID:25948280
- AT4G37280 (MRG family protein): acts upstream of or within, IGI with AT1G02740 PMID:25211338 | involved in, IEA
- AT5G14530 (Transducin/WD40 repeat-like superfamily protein): involved in, IMP PMID:27968983
- CLF (SET domain-containing protein): involved in, IEA
- CRF12 (AP2 domain-containing transcription factor family protein): involved in, IDA PMID:39910911
- GI (gigantea protein (GI)): involved in, IBA
- NF-YC4 (nuclear factor Y, subunit C4): acts upstream of or within, IGI with NF-YC9, NF-YC3 PMID:20487380
- SFR6 (sensitive to freezing 6): acts upstream of or within, IMP PMID:18614706

Further genes annotated to more specific terms (24):
VOZ2, AGL17, LATE, COL9, AT1G09730, ELF6, TIL1, AT4G04260, AT4G00315, AT5G46910, BBX10, PEP, CAK4, VOZ1, SHW1, MYB56, AT1G21920, AT5G40490, AT1G69570, JMJ14, AT5G23280, AT2G03500, EBS, AT1G55660
